Organism: Homo sapiens
Source: Enrichr library Jensen DISEASES
Set type: genes associated with a disease
Resource: http://diseases.jensenlab.org/

Genes (10):
- C3 (complement C3)
- CD47 (CD47 molecule)
- CD79A (CD79a molecule)
- CHAD (chondroadherin)
- GPR156 (G protein-coupled receptor 156)
- GYPA (glycophorin A (MNS blood group))
- HP (haptoglobin)
- RHCE (Rh blood group CcEe antigens)
- RHD (Rh blood group D antigen)
- SIRPA (signal regulatory protein alpha)

Gene list: Autoimmune hemolytic anemia
